NR4A3 (nuclear receptor subfamily 4 group A member 3)
Homo sapiens, ChEA3 tissue library, adipose

Content: genes co-expressed with the factor in samples of this tissue

Co-expressed genes (300):
JUNB, NR4A1, NR4A2, ZNF331, PDE4B, OSM, SLC2A3, SEMA4A, SOCS3, KDM6B, C11orf96, CSRNP1, EGR3, ADAMTS4, HBEGF, C7, SIK1, IGHV2-26, IGHV3-64, CREM, TRIB1, CHD1, ADAMTS1, FOSL2, PGAP1,
ARID5A, RP11-415I12.2, IGHV4-55, MYC, GPRC5A, C3orf36, FOSB, MCL1, DUSP2, CXCL2, IGLV2-11, PPP1R15B, NAMPT, CH17-60O17.5, TBX20, SERTAD1, IGKV1-33, NFKBIZ, PPP1R15A, CDH19, PIM1, PLK3, RP11-391L3.5, DUSP1, GPRC5D,
PLSCR2, IGHA2, BHLHE40, RPS16P5, PEBP1P3, LETM2, IGHV3-21, MAT2A, GADD45B, SBNO2, SELE, IGKJ5, IGHG2, IGHV1-2, ZFP36, RPL3P6, ADAMTSL2, COL4A3, MIDN, C11orf91, CHSY1, KLF4, IGLC7, SLC25A25, RP11-43D4.2,
CH17-212P11.4, IGLV1-40, THBD, CD69, CYSLTR2, COL4A4, IGLV1-51, IGLV3-21, PDCD1, RP11-16E23.4, IGKV3-15, EGR2, AC141272.1, CRISPLD2, CH17-60O17.7, IGKV1D-13, IGHA1, PPRC1, ETS2, RNF19B, BANF1P1, ZNF460, SAMSN1, IGHV4-61, RP11-294C11.2,
KLHL15, IGHJ4, IGHG1, IGLV3-19, CH17-212P11.5, RP1-47A17.1, HOMER1, IGHV3-74, IGHV4-39, MARK2P8, RP11-342F17.1, IGHV4-28, SGK1, ARL5B, IGKV4-1, IGKV1-27, IGHV1OR15-9, AC233755.1, RANBP2, IGLV6-57, IGKV3OR2-268, RP11-631M6.3, ACSM6, FOS, IGHV1-46,
IGHV3-43, MAP3K8, IGLC3, DUSP5, IER2, AC012314.19, RP5-916O11.3, UBE2CP3, IGLC1, IGLV1-41, IGKC, ATF3, PLAUR, IGHJ6, CTD-2007N20.1, USP36, ADAMTS9, QRFP, EIF4EP1, IGLV1-47, AC233755.2, CH507-42P11.8, BLZF2P, RND1, H3-3B,
LONRF3, IGHV3-33, IGLVI-70, TRA2B, IGKJ4, C2orf66, NFKB1, IGKV3D-20, NONOP2, IGLL5, SLC25A44, CH25H, RP11-354B3.1, GATA6, AC016831.6, IGKV1-9, AC136616.3, ACTG1P14, NFATC2, NFKBID, IGHV4-59, IGHV1-24, RP11-274J7.3, JMJD1C, FBXW4P1,
TREML4, IGLV2-23, IL17REL, IGLV1-44, IGLV4-69, ASTL, RP11-293A21.2, RP1-229K20.8, CEMIP2, IGHV1-69-2, IRF1, IGLV1-36, IVNS1ABP, IGHV1-18, TSC22D2, IGLV3-25, C2CD4B, IGHV2-70, CTD-2036J7.1, CCL11, IGHV3-72, IGHG3, TLNRD1, RPL12P31, IGKV3-20,
RRP12, IGLV2-18, LIPN, BCOR, RFX2, ETF1P2, CCL2, IGHV2-5, DYNLT4, IL4R, ELL, TREML5P, PROX1, ZBTB21, RP11-668G10.2, GEM, ARAP2, RPS20P22, NFIL3, IGHV1OR15-4, RP11-361C13.1, IGHJ3, NFATC1, ITPRIP, IGHV1-58,
SRF, CTD-2024I7.1, AC005042.2, CCL21, SLFNL1, RELT, MARK2P17, RP11-86K22.1, IGHV3-71, JUN, BACH1, RP1-261D10.1, EGR1, IGKV1-12, HAS1, ZSWIM6, PLCXD3, RP11-384A12.1, C5orf58, PDCL3P5, IGLV5-45, FNDC9, RP1-229K20.5, IGHV3-7, RGS16,
IGLV3-10, IGHV3-23, MARCHF3, ADAM8, RP11-486B10.4, RARA, ICAM4, IGKV2-28, DLC1, EIF4A3, KCNA3, TFF3, RNF122, IGLJ3, IGHV3-48, ZC3H12A, ITPR1, CYB5D1, TGFB3, RP1-136J15.1, CEBPD, IGKV2D-29, MAP3K14, RP11-107K17.2, IGHV3-20,
ITPKC, THBS1, SETP6, ELL2P1, RP11-288H12.3, TLE4, DDX3X, RP11-392A14.9, RIOK3P1, RP11-747H7.1, MTHFD2P5, BRPF1, TUBB4AP1, TAF4B, MT1M, ARRDC4, TUBB8P8, SOX17, PNRC1, UBE2D3, ARL4C, JARID2, AC002519.6, IGHV3-49, FDPSP3
